Set: HIT-like domain
Species: Homo sapiens
Database: Harmonizome dataset InterPro Predicted Protein Domain Annotations
Link: https://www.ebi.ac.uk/interpro/entry/IPR011146
Set type: protein domain
Association: protein-protein domain associations by sequence similarity to domain signatures
Measurement: association by computational motif search

Genes (9):
- DCPS (decapping enzyme, scavenger)
- HINT1 (histidine triad nucleotide binding protein 1)
- CWF19L1 (CWF19 like cell cycle control factor 1)
- CWF19L2 (CWF19 like cell cycle control factor 2)
- HINT3 (histidine triad nucleotide binding protein 3)
- GALT (galactose-1-phosphate uridylyltransferase)
- HINT2 (histidine triad nucleotide binding protein 2)
- APTX (aprataxin)
- FHIT (fragile histidine triad diadenosine triphosphatase)
